Disease: BH4-deficient hyperphenylalaninemia B
Species: Mus musculus
Database: Alliance of Genome Resources disease annotations
Description: A tetrahydrobiopterin (BH4)-deficient hyperphenylalaninemia that is characterized by hyperphenylalaninemia, depletion of the neurotransmitters dopamine and serotonin, and progressive cognitive and motor deficits that has material basis in homozygous or compound heterozygous mutation in the GCH1 gene on chromosome 14q22.2.
Identifier: DOID:0112225
Synonyms: GTP cyclohydrolase 1 deficiency; GTP Cyclohydrolase I Deficiency; GTP CYCLOHYDROLASE I DEFICIENCY WITH HYPERPHENYLALANINEMIA; HPABH4B; tetrahydrobiopterin-deficient hyperphenylalaninemia B; tetrahydrobiopterin-deficient hyperphenylalaninemia due to GTP cyclohydrolase I deficiency
Parent terms: is a autosomal recessive disease; is a tetrahydrobiopterin (BH4)-deficient hyperphenylalaninemia; is a phenylketonuria
Evidence codes: IEA electronic annotation; TAS traceable author statement

Associated genes (1):
- Gch1 (GTP cyclohydrolase 1): implicated, TAS (Gch1<em1Ypt>) PMID:30742839 | implicated via orthology, IEA based on GCH1 (Hsa)
